Organism: Homo sapiens
Source: Harmonizome dataset PFOCR Pathway Figure Associations 2024
Set type: pathway
Association: protein-pathway associations extracted from figures in published literature
Measurement: association by literature curation

Genes (16):
APC, CDH1, CTNNB1, LRP5, LRP6, RNF43, ROR1, ROR2, TCF4, WNT1, WNT10B, WNT2, WNT2B, WNT3, WNT4, WNT5A

Gene set: PMC11216096__F2
Wnt signaling in gastric cancer: current progress and future prospects (Pathway Figure Optical Character Recognition, )
Study: PMC11216096
Link: https://pfocr.wikipathways.org/figures/PMC11216096__F2.html
